GO term: oligopeptide transport
Species: Mus musculus
Database: Gene Ontology annotations
Description: The directed movement of oligopeptides into, out of or within a cell, or between cells, by means of some agent such as a transporter or pore. Oligopeptides are molecules that contain a small number (2 to 20) of amino-acid residues connected by peptide linkages.
Identifier: GO:0006857
Parent terms: is a peptide transport; is a nitrogen compound transport
Child terms with annotated genes: oligopeptide transmembrane transport (18); dipeptide transport (6); tripeptide transport (16)
Aspect: biological process
Evidence codes: IDA direct assay; IEA electronic annotation; ISO sequence orthology

Genes annotated directly (7):
- Cdh17 (cadherin 17): acts upstream of or within, IDA PMID:8153632
- Slc15a1 (solute carrier family 15 (oligopeptide transporter), member 1): acts upstream of or within, IDA PMID:11004485 | involved in, IEA
- Slc15a2 (solute carrier family 15 (H+/peptide transporter), member 2): acts upstream of or within, IDA PMID:11027540 | involved in, IEA
- Slc15a3 (solute carrier family 15, member 3): involved in, IEA
- Slc15a4 (solute carrier family 15, member 4): involved in, IEA
- Slco1b2 (solute carrier organic anion transporter family, member 1b2): involved in, ISO; IEA
- Slco3a1 (solute carrier organic anion transporter family, member 3a1): acts upstream of or within, ISO

Further genes annotated to more specific terms (17):
Abcg2, Mgst1, Abcc1, Afg3l2, Slc7a11, Abcc4, Slc25a39, Gja1, Slc22a8, Abcc5, Abcb9, Slc25a40, Slc13a3, Nherf1, Mfsd1, Abcb10, Abcc2
